GOMF_ADENYLATE_CYCLASE_ACTIVITY
Mus musculus, MSigDB 2026.2.Mm, GO molecular function

adenylate cyclase activity

Exact source: GO:0004016

Members (12):
Adcy1, Adcy10, Adcy2, Adcy3, Adcy4, Adcy5, Adcy6, Adcy7, Adcy8, Adcy9, Gucy1a1, Gucy1b1
